Organism: Homo sapiens
Source: CellMarker 2.0
Tissue: Lacrimal gland
Condition: normal

Marker genes (3):
- AQP5 (aquaporin 5): experiment (PMID 33730555)
- FOXC1 (forkhead box C1): experiment (PMID 33730555)
- PAX6 (paired box 6): experiment (PMID 33730555)

Cell type: Epithelial cell, Lacrimal gland
Cell Ontology: CL:0000066
Papers: Exploring the human lacrimal gland using organoids and single-cell sequencing. Cell stem cell 2021 (PMID 33730555)
